oxaloacetate transmembrane transporter activity
Arabidopsis thaliana, Gene Ontology annotations

Enables the transfer of oxaloacetate, the anion of oxobutanedioic acid, from one side of a membrane to the other.

Identifier: GO:0015131
Parent terms: is a C4-dicarboxylate transmembrane transporter activity
Aspect: molecular function
Evidence codes: IBA biological aspect of ancestor; IDA direct assay; IMP mutant phenotype

Genes annotated directly (2):
- DiT1 (dicarboxylate transporter 1): enables, IDA PMID:12154133; IMP PMID:21175886; IBA
- DIT2.1 (dicarboxylate transport 2.1): enables, IDA PMID:12154133; IBA

Genes annotated directly: enables, IBA (4):
UCP5 DiT2.2 DIC3 DIC2
